Curated Gene Ontology annotations of one organism
Evidence codes: ISS sequence or structural similarity

plant-type cell wall loosening (biological process, GO:0009828)
- Q41260 (Major pollen allergen Pha a 1): involved in, ISS

Organism: Phalaris aquatica
